Organism: Homo sapiens
Source: miEAA, NPInter precursor

microRNAs (3):
- hsa-mir-6838
- hsa-mir-107
- hsa-mir-148a

microRNA set: CERCAM
